Organism: Homo sapiens
Source: ChEA3, ARCHS4 co-expression library
Content: the 300 genes whose expression follows the factor's most closely across public RNA-seq samples

Co-expressed genes (300):
ASB17, FATE1, TP53TG3C, ANKRD20A10P, ZFC3H1, TRIM42, AKAP4, CD163L1, SPATA31F1, KIF2B, SPATA31D1, SPATA31C2, SPATA31D5P, SPATA31A1, TXNDC2, OR6T1, SPATA31A3, CCDC54, TBC1D28, PRM2, TP53TG3, CABS1, SPATA31D3, TPPP2, GTF2IP12,
GTF2F2P1, PRR30, GARIN5B, UBQLN3, SPATA31A5, POMP, GARIN3, SPATA31C1, DUSP21, SPATA32, TBC1D3F, SRRM5, SPATA3, ODF1, OR2H1, GOLGA6B, SPATA31F2P, GARIN6, RNF151, TBC1D3G, HMGB4, GARIN1B, FAM187B, NUP188, TCP11,
GOLGA6D, PRM1, DNAJB8, SPANXN5, TSSK2, ADAM6, TBC1D3P1, TNP1, ACTL7B, SPPL2C, DCDC2C, UBQLNL, ACSBG2, ACTRT2, LELP1, GOLGA6L10, TBC1D3P2, SMCP, MROH5, HOMER2P2, CCDC196, GTF2IP20, SNX21, CTAGE1, BPIFA3,
TBC1D3B, PPP1R2C, SPZ1, CFAP144P1, GOLGA6L7, FSCB, CALR3, GOLGA6L2, TMCO5B, OR7E156P, H1-7, GOLGA6L22, NSUN4, CST8, VN1R32P, RNASEH1P2, TTLL8, FNDC8, GOLGA6L5P, GOLGA6L3P, PRSS37, PGK2, MS4A14, NUP210P1, LRRC37A6P,
OR7E104P, GTSF1L, TPD52L3, PCSK4, TSSK1B, LRTM3, NPIPB7, THEM5, CCDC188, TEX29, PRM3, NPIPB15, CCDC192, TMEM31, FBXO39, CIMAP1D, SUN5, TMEM191C, NPIPB6, TP53TG3B, NPIPB4, GOLGA6L6, SPATA31A6, GOLGA8F, HOMER2P1,
TBC1D26, GOLGA6C, GOLGA6A, GARIN4, EVX2, PDSS1P2, ACTRT1, UBL4B, LRRIQ4, CCDC185, TMEM191A, TRMT5, GOLGA2P6, SPATA31E1, PSMD10, BOD1L2, SMKR1, CAPZA3, GIGYF2, TOX4P1, CPAP, RNF133, MDH1B, OR11K1P, LRRC37A11P,
GARIN2, DRICH1, LRRC37A12P, ETNK2, PAGE3, CIMIP4, RNASE11, CCER1, SSMEM1, STPG3, PRSS58, RGS22, ZCCHC13, IRGC, XPA, PRNT, CCDC63, CLK2P1, TEX38, LRRC37A9P, KRT33A, FAM238B, FUNDC2P2, TSSK6, HSPA1L,
GOLGA6L17P, ELOA2, GOLGA8T, OR10G7, CABYR, ACTL7A, FAM186A, HSFY1P1, SPANXN1, GOLGA2P9, ARL2BPP3, SLC25A1P3, RGPD3, RNF148, H1-9P, AP2A1, PAX9, SPATA19, AXDND1, ACTL9, RAD21L1, GET4, MBD1, DNAAF3, MARCHF10,
TEKT5, ZIM2, TSKS, ZDHHC19, LRRC52, SPATC1, ADAD1, LRRC37A3, HCN4, RPL7AP72, PFN3, GOLGA8G, SPATA12, LMNTD2, UBE2DNL, HSFY1, POLR1HASP, ST6GALNAC2, CBY2, AGAP13P, AKAP1, ANKRD30BP3, TP53TG3HP, EIF4BP8, NEFHP1,
EVX1, DNAJC4, MROH7, ALMS1, SLFNL1, ABCA10, DNAJB3P, SUMO1P1, TBC1D3H, USP6, SPDYE10, CCIN, HLA-F, MYH7B, CCDC70, GOLGA8K, NT5DC4, SAXO1, IQCF6, LRRC37A17P, OR7E101P, HSFY2, CUTC, CYLC2, CCDC87,
SH3GL3, SSUH2, TTLL6, POTED, CCDC73, TMEM191B, PROCA1, MEIOC, CYLC1, SPMIP10, SPEM1, MEX3B, AKAP3, ZMYND15, GOLGA6L4, TSPAN16, CTAGE6, FIGN, LINC01347, RGPD8, DBIL5P, DKKL1, ODF2, AKNAD1, RPS2P25,
GARIN1A, ZP3RP, HNRNPLP2, KNCN, WASF5P, LOXHD1, SLCO6A1, CCDC136, SLC6A10P, VCY, VCY1B, RPL31P57, FAM153A, ABT1P1, GOLGA8UP, ARMC3, SEBOX, SATL1, GOLGA8O, CCDC187, TBC1D3I, MTRNR2L11, CEP152, SORBS3, IGSF9

Transcription factor: SOX30 (SRY-box transcription factor 30)
